Organism: Homo sapiens
Source: GenCC gene-disease validity submissions

Genes (1):
- SMS (spermine synthase): definitive (x-linked, ClinGen) PMID:14508504 PMID:18367445; strong (x-linked, Labcorp Genetics (formerly Invitae)) PMID:14508504 PMID:18550699; supportive (x-linked, Orphanet) PMID:23805436; strong (x-linked, PanelApp Australia) PMID:23805436 PMID:30237987; 1 more

Disease: intellectual developmental disorder, X-linked, syndromic, Snyder-Robinson type
Identifier: MONDO:0010664
